Organism: Danio rerio
Source: Gene Ontology annotations
Aspect: molecular function
Evidence codes: ISS sequence or structural similarity

Genes annotated directly (1):
- rnf2 (ring finger protein 2): enables, ISS

GO term: histone H2AK119 ubiquitin ligase activity
Catalysis of the transfer of a ubiquitin molecule to histone 2A at the lysine-119 residue.
Identifier: GO:0140862
Synonyms: histone H2A-K119 ubiquitin ligase activity; histone ubiquitin ligase activity (H2A-K119 specific)
Parent terms: is a histone H2A ubiquitin ligase activity
